Short Stature, CTCAE
Homo sapiens, DisGeNET, all sources

UMLS: C2919142
Class: Finding

Score 0.3 or more (10):
- EIF4A3 (eukaryotic translation initiation factor 4A3)
- AMMECR1 (AMMECR nuclear protein 1)
- FBXL3 (F-box and leucine rich repeat protein 3)
- PUS7 (pseudouridine synthase 7)
- RSPH4A (radial spoke head component 4A)
- IGFALS (insulin like growth factor binding protein acid labile subunit)
- SLC2A2 (solute carrier family 2 member 2)
- IQSEC1 (IQ motif and Sec7 domain ArfGEF 1)
- KDM3B (lysine demethylase 3B)
- SLC10A7 (solute carrier family 10 member 7)

Score 0.1 to 0.3 (1000):
AARS1, ABL1, ACP5, ACTA1, ACTB, ADAR, AGA, ACAN, AGL, AHSG, AKT1, ALDH3A2, ALDOA, ALOX12B, ALPL, AMPD2, ANK1, FAS, AQP2, STS, ARSL, ARVCF, ASAH1, ASL, ATM,
RERE, ATP5F1D, ATP6V1A, ATP6V1B2, ATP6V1E1, ATP7A, ATR, ATRX, AVPR2, BBS1, BBS2, BBS4, BCR, BDNF, BLM, BMP2, BMPR1A, BMPR1B, BRCA1, BRAF, BRCA2, BTK, BUB1, BUB1B, C1R,
C1S, CFAP410, CA2, CA8, CACNA1A, CACNA1B, CASP8, CASR, CAV1, RUNX2, SERPINH1, CDH3, CDK6, CDKN1C, CDSN, CENPE, CHD4, CHRNA7, CHRNG, CLCN5, CLCN7, CLTC, COL1A1, COL1A2, COL2A1,
COL3A1, COL5A1, COL5A2, COL6A2, COL9A1, COL9A2, COL9A3, COL11A1, COL11A2, COMT, COX7B, CREBBP, CRKL, NKX2-5, CTBP1, CTNS, CTNND2, CTSK, CYB5A, CYP11B1, CYP17A1, CYP19A1, CYP27B1, DDB2, DDOST,
DHCR7, DIAPH1, DKC1, DMP1, DNM1, DNA2, DYNC1I2, DNMT3B, DPH1, DPP6, SLC26A2, DVL3, ECE1, EDN3, EDNRB, PHC1, EEF1A2, EFNB1, EHHADH, ELN, EP300, ERCC1, ERCC2, ERCC3, ERCC4,
ERCC5, ERCC6, ERF, EXT1, EXT2, EYA1, FANCA, FANCC, FANCD2, FANCE, BPTF, FANCB, FANCF, FANCG, FBN1, GPC4, FGD1, FGF8, FGF12, FGFR1, FGFR3, FGFR2, FOXE1, FLI1, FLII,
FLNA, FLNB, FMR1, AFF2, FN1, FSHR, NR5A1, FUCA1, FUT8, KDSR, G6PC1, SLC37A4, GABRB2, GABRD, GABRG2, GAS1, GATA1, GATA4, GBA1, GDNF, GH1, GHR, GHSR, GJA1, GJB2,
GJB3, GK, GLA, GLB1, GLE1, GLI2, GLI3, GM2A, GNAS, GP1BB, GPD1, GRIA3, GRIA4, GRIN2A, GRIN2D, GRM1, GTF2E2, GTF2I, BRF1, GUSB, GYS2, HBA1, HBA2, HCCS, HCFC1,
HELLS, HLA-DQA1, HLA-DQB1, HMGB3, HNF4A, HNRNPA1, HNRNPA2B1, HNRNPH2, HNRNPU, HOXD13, HPRT1, HRAS, HSD11B2, HSD17B4, HSPG2, HYAL1, IDH1, IDH2, IDUA, IGBP1, IGF1, IGF1R, IGF2, IHH, INSR,
SNHG14, ITGA7, ITGB6, KCNA2, KCNA4, KCNB1, KCNC3, KCNJ1, KIF22, KRAS, L1CAM, LEPR, LETM1, LFNG, LHX1, LIFR, LIG4, LIMK1, LMNA, LMX1B, LRP5, LTBP2, LTBP3, SMAD4, MAF,
MECP2, MEIS2, MGAT2, MGP, KMT2A, MMP2, MMP9, MMP13, MPL, MPV17, MRE11, MT-ATP6, MT-CO1, MT-CO2, MT-CO3, MT-ND1, MT-ND4, MT-ND5, MT-ND6, NR4A2, MT-TF, MT-TH, MT-TK, MT-TL1, MT-TP,
MT-TQ, MT-TS1, MT-TS2, MT-TW, TRIM37, MVK, MYH3, MYH7, MYH8, MYL2, NBN, NDN, NEK1, NEU1, NF1, NFE2L2, NODAL, NOTCH2, NOTCH3, NPHP1, NRAS, NRTN, NTRK2, ROR2, OCRL,
OGDH, TNFRSF11B, SIX6, OTX2, P4HB, PARN, PAX1, PAX6, PCCA, PCCB, PCNA, PCNT, PDE3A, PDE4D, PDE6D, ENPP1, SLC26A4, PEX1, PEX6, PEX10, PEX12, PEX13, PEX14, PGM1, PGM3,
PHEX, PHKA2, PHKB, PHKG2, PIK3C2A, PIK3CA, PIK3R1, PLEC, PLOD2, PLP1, POLA1, POLE, POR, POU1F1, PPP1CB, PPP3CA, PRKACA, PRKAR1A, MAPK1, MAP2K1, MAP2K2, DNAJC3, PROP1, PRPS1, PTCH1,
PTEN, PTHLH, PTH1R, PTPN11, PEX19, PEX2, PEX5, ALDH18A1, PYGL, RAD21, RAD51, RAD51C, RAF1, RAP1A, RAP1B, RASA2, RB1, RBBP8, DPF2, RET, RFC2, RIT1, ROBO1, RPL5, RPL10,
RPL11, RPL15, RPL18, RPL26, RPL27, RPL35A, RPS6KA3, RPS7, RPS10, RPS15A, RPS17, RPS19, RPS23, RPS24, RPS26, RPS27, RPS28, RPS29, RRAS, RREB1, SALL1, MSMO1, SCN3A, SCN4A, SCN8A,
SDHA, SDHB, SDHC, SDHD, SHH, SHOX, STIL, SIM1, SIX3, SKI, SKIC2, SLC1A2, SLC2A1, SLC4A1, SLC5A5, SLC6A8, SLC12A1, SLC34A1, SMARCA2, SMARCA4, SMARCB1, SMARCC2, SMARCE1, SMPD1, SMS,
SNRPB, SNRPN, SON, SOS1, SOS2, SOX2, SOX3, SOX4, SOX9, SOX11, SPARC, SRP54, SRY, STAT1, STAT3, STIM1, STXBP1, SULT2B1, TAF6, TAF13, MAP3K7, TBX1, TBCE, TBX2, TBX15,
TBX3, HNF1B, CRIPTO, TERC, TERT, TFAP2A, TG, TGFB3, TGIF1, TGM1, NKX2-1, TNNI2, TNNT3, TOP3A, TP53, TPM2, TPM3, TPO, TRH, TRPS1, TSHR, TTN, HIRA, TWIST1, UBE3A,
UFD1, SLC35A2, UROS, KDM6A, VCP, VDR, VLDLR, CLIP2, WHCR, NSD2, WNT1, WNT7A, WRN, WT1, XPA, XPC, XRCC2, XRCC4, YWHAG, ZIC2, MKRN3, ZBTB16, ZNF148, RNF113A, ALMS1,
PAX8, AIMP2, KAT6A, LHX3, SHOC2, FGF23, KMT2D, AAAS, HMGA2, AP3B2, MKKS, GDF5, DGCR6, LZTR1, ESS2, USP9X, KDM5C, SMC1A, NAA10, LAGE3, ARID1A, TRRAP, CDC45, CUL4B, OFD1,
PPM1D, PEX3, KCNAB2, IKBKG, CDK10, CASK, PDE8B, TP63, DCHS1, ABCB11, STX16, MBTPS1, TNFRSF11A, PEX11B, SUCLA2, BANF1, HESX1, SYNGAP1, CCN6, SYNJ1, AP1S2, HERC2, FOXH1, BAZ1B, SEMA5A,
SLC7A7, PAPSS2, SMC3, CTDP1, AP4M1, BUB3, HACD1, BMP15, LARGE1, NOG, COPB2, TRIP13, TRIP11, SNAP29, EFTUD2, LONP1, RECQL4, PEX16, ECEL1, EIF2AK3, CHST3, KIF23, TBX4, ADAMTS2, GTF2IRD1,
PREPL, SEC24C, SKIC3, IQCB1, CEP135, PUM1, CEP57, ADAMTSL2, SEMA3E, IFT140, HDAC4, PTDSS1, CUL7, GINS1, ZBTB24, KIAA0753, SEC24D, TECPR2, FIG4, WASHC5, ARNT2, NCAPD2, KIF14, MED12, DGCR2,
FARSB, ABCB6, HUWE1, PQBP1, MKRN3-AS1, RAD50, AASS, CD96, SF3B4, ZMPSTE24, CWC27, TRAIP, TUBB4A, EMG1, MAD2L2, COG5, ZBTB18, SEC23B, SEC23A, SEMA3C, DEAF1, HYOU1, RNASEH2A, SLC19A2, COLEC10,
MTHFS, KLF1, CTCF, EBP, DLL3, AP4B1, YME1L1, PLK4, STAG2, SIX2, RAI1, KIF1C, WDR4, SEPTIN9, GJB6, SDCCAG8, CPLX1, SRCAP, TXNL4A, PNPLA6, POP1, MAPRE2, SPINK5, TLK2, IFT27,
CIT, POLR3A, AP4S1, RPL35, TREX1, B4GALT7, MRAS, PUF60, CHSY1, CNKSR2, CEP164, TRAK1, RAB3GAP1, RAB18, TRIM32, CEP152, KDM1A, IQSEC2, SPART, TAB2, POGZ, ANKLE2, VPS13A, EXOC6B, KATNIP,
DDHD2, NCAPD3, DMXL2, SATB2, WASHC4, SZT2, OBSL1, SPECC1L, ADNP, EXOSC2, MLYCD, AP4E1, GPR161, TGDS, HAAO, SPIDR, KAT6B, ATP6V0A2, LEMD3, SHPK, NPAP1, DSTYK, RAB3GAP2, NIPBL, COG4,
POLR1A, RTTN, SAMHD1, SIN3A, SH2B1, PARS2, NECAP1, AUTS2, WIPI2, TCTN3, KIFBP, ZBTB20, IFT54, ABCA12, IFT172, PTPN22, PHGDH, B3GAT3, TINF2, TBL2, CYFIP2, NPHP3, AFF4, INVS, INTU,
TUBGCP4, BBS9, PCLO, DLL1, CCDC22, LAMTOR2, OSTM1, SETD2, UBE2T, ANKRD11, PSMC3IP, PYCR2, GMPPA, SEC61A1, SLC25A24, DONSON, DUOX2, CDON, PDE11A, TBX22, SOST, TPRKB, PAM16, WDPCP, MLXIPL,
IFT52, ABHD5, RDH11, SBDS, RLIM, NIN, TMEM216, DACT1, MBTPS2, ACTL6B, UFC1, NBAS, DYNC2LI1, OTUD6B, PTRH2, SUFU, RAB23, WWOX, RTEL1, ATP8A2, INPP5K, MAP3K20, ADA2, FGFRL1, WNT4,
RIN2, RNF216, DGCR8, PRMT7, TMCO1, NDUFB11, MAGEL2, LZTFL1, SAMD9, NDE1, BCOR, NSUN2, NCAPG2, MKS1, BPNT2, PPP2R3C, IFT57, DYNC2I1, FANCL, RBM28, WRAP53, MSTO1, RFWD3, SETD5, BBS7,
FANCI, TRAPPC14, VPS53, SLC29A3, UFSP2, ACER3, SLC35C1, NOP10, RNPC3, SLC39A4, CHD7, OSGEP, NHP2, PEX26, VAC14, IARS2, POLR3B, WDR11, NUP133, CDK5RAP2, TBC1D23, MBD5, MCTP2, CPAP, TMEM165,
HDAC8, ZC4H2, MRPS22, FAM20C, KIF15, KNL1, PNPLA2, NUP107, THOC2, SELENON, SHROOM4, ARID1B, HACE1, WDR35, IFT80, FANCM, EPG5, WDR19, NLRC4, TRPV4, ALOXE3, FKBP10, TRAPPC11, PIEZO2, FAM111A,
PRDM16, SMOC1, SLC39A8, XYLT1, IFIH1, STRA6, NSD1, LMBR1, NXN, SIL1, GZF1, ARV1, PORCN, ACD, CPLANE1, SECISBP2, GNPTAB, RNASEH2B, EFL1, FAT4, ROGDI, MCPH1, USB1, DYNC2H1, TBL1XR1,
PALB2, BBS10, TTC21B, CLMP, UBA5, DHDDS, GRHL2, PGAP1, CTC1, CEP290, TTI2, CEP63, ADAMTS10, LAS1L, CDCA7, SPRTN, CCDC8, BRIP1, ARL6, ATRIP, RNASEH2C, ANTXR1, PHF6, SLX4, GNPTG,
KISS1R, HES7, LOXL3, ORAI1, MFSD2A, PPP1R15B, WDR73, DISP1, COL27A1, TUBGCP6, LHX4, DYNC2I2, UBE3B, RSPRY1, TSR2, TMEM67, SLC39A13, ATPAF2, RFT1, COG7, CCNQ, BBIP1, MARS2, TRMT10A, IFT43,
TP53RK, ADAT3, NLRP3, NUS1, CYP2R1, SDR9C7, SP7, TRAPPC6B, TTC8, WDR81, CYP4F22, B3GALT6, GJB4, TBC1D20, PROKR2, BBS5, UROC1, DNAJC21, RIPPLY2, AMER1, SLC34A3, A2ML1, GSC, PWAR1, MESP2,
CEP120, ESCO2, CFAP418, VPS13B, SASS6, RNF168, BBS12, ARX, ADAMTS17, ASXL1, ARID2, UBR1, FLCN, TUBB, CERS3, JMJD1C, RSPH9, SEMA3D, STAC3, MCM9, DYNLT2B, NALCN, ASPM, NPHP4, SLC13A5,
WDR62, SUMF1, PNPLA1, FAM149B1, SNORD115-1, ASPNAT, SLC6A19, TUBB2B, NIPAL4, HCN1, KIF7, IFITM5, IYD, MYMK, CHCHD10, SOHLH1, GTF2H5, DUOXA2, MIR17HG, LIPN, SDHAF1, PWRN1, SNORD116-1, KLLN, RNU4ATAC
